# azurophil granule

Organism: Sus scrofa
Source: Gene Ontology annotations
Aspect: cellular component
Evidence codes: IEA electronic annotation; ISS sequence or structural similarity

Primary lysosomal granule readily stainable with a Romanowsky stain.

Genes annotated directly (2):
- ELANE (elastase, neutrophil expressed): is active in, IEA
- AZU1 (azurocidin 1): located in, ISS; IEA

Genes annotated directly: located in, IEA (4):
HEXA, MPO, STXBP2, GNS

Further genes annotated to more specific terms (3):
- PRTN3 (proteinase 3)
- VAMP7 (vesicle associated membrane protein 7)
- VAMP8 (vesicle associated membrane protein 8)

Identifier: GO:0042582
Synonyms: primary granule
Parent terms: is a primary lysosome; is a secretory granule
Child terms with annotated genes: azurophil granule membrane (3); azurophil granule lumen (1)
